Organism: Rattus norvegicus
Source: NCI-Nature Pathway Interaction Database, Enrichment Map gene sets
Note: members projected from human orthologs

Genes (37):
- Bcar1 (BCAR1 scaffold protein, Cas family member)
- Creb1 (cAMP responsive element binding protein 1)
- Crk (CRK proto-oncogene, adaptor protein)
- Dok1 (docking protein 1)
- Dok4 (docking protein 4)
- Dok6 (docking protein 6)
- Frs2 (fibroblast growth factor receptor substrate 2)
- Gab1 (GRB2-associated binding protein 1)
- Gdnf (glial cell derived neurotrophic factor)
- Gfra1 (GDNF family receptor alpha 1)
- Grb10 (growth factor receptor bound protein 10)
- Grb2 (growth factor receptor bound protein 2)
- Grb7 (growth factor receptor bound protein 7)
- Hras (HRas proto-oncogene, GTPase)
- Irs1 (insulin receptor substrate 1)
- Irs2 (insulin receptor substrate 2)
- Jun (Jun proto-oncogene, AP-1 transcription factor subunit)
- Mapk1 (mitogen activated protein kinase 1)
- Mapk3 (mitogen activated protein kinase 3)
- Mapk8 (mitogen-activated protein kinase 8)
- Nck1 (NCK adaptor protein 1)
- Pdlim7 (PDZ and LIM domain 7)
- Pik3r1 (phosphoinositide-3-kinase regulatory subunit 1)
- Prkaca (protein kinase cAMP-activated catalytic subunit alpha)
- Prkca (protein kinase C, alpha)
- Ptk2 (protein tyrosine kinase 2)
- Ptpn11 (protein tyrosine phosphatase, non-receptor type 11)
- Pxn (paxillin)
- Rac1 (Rac family small GTPase 1)
- Rap1a (RAP1A, member of RAS oncogene family)
- Rasa1 (RAS p21 protein activator 1)
- Ret (ret proto-oncogene)
- Rhoa (ras homolog family member A)
- Shank3 (SH3 and multiple ankyrin repeat domains 3)
- Shc1 (SHC adaptor protein 1)
- Sos1 (SOS Ras/Rac guanine nucleotide exchange factor 1)
- Src (SRC proto-oncogene, non-receptor tyrosine kinase)

Pathway: Signaling events regulated by Ret tyrosine kinase
